GO term: glycine biosynthetic process
Species: Candida albicans SC5314
Database: Gene Ontology annotations
Description: The chemical reactions and pathways resulting in the formation of glycine, aminoethanoic acid.
Identifier: GO:0006545
Synonyms: glycine anabolism; glycine biosynthesis; glycine formation; glycine synthesis
Parent terms: is a glycine metabolic process; is a serine family amino acid biosynthetic process; is a proteinogenic amino acid biosynthetic process
Aspect: biological process
Evidence codes: IBA biological aspect of ancestor; IEA electronic annotation

Genes annotated directly (5):
- SHM2 (glycine hydroxymethyltransferase): acts upstream of or within, IEA | involved in, IBA
- SHM1 (glycine hydroxymethyltransferase): acts upstream of or within, IEA | involved in, IBA
- DFR1 (dihydrofolate reductase): acts upstream of or within, IEA
- CAALFM_CR04880WA (threonine aldolase): involved in, IBA
- GLY1 (Gly1p): involved in, IBA
